Organism: Homo sapiens
Source: Alliance of Genome Resources disease annotations
Evidence codes: IAGP association of genotype and phenotype; IEA electronic annotation

Associated genes (1):
- SDCCAG8 (SHH signaling and ciliogenesis regulator SDCCAG8): implicated via orthology, IEA based on Sdccag8 (Mmu) | implicated, IAGP

Disease: Bardet-Biedl syndrome 16
A Bardet-Biedl syndrome that has material basis in homozygous or compound heterozygous mutations in the SDCCAG8 gene on chromosome 1q43.
Identifier: DOID:0110138
Synonyms: BBS16
Parent terms: is a Bardet-Biedl syndrome
